Interstitial cystitis
Homo sapiens, miEAA, MNDR precursor

microRNAs (139):
- hsa-mir-450a-1
- hsa-mir-7-1
- hsa-mir-548d-1
- hsa-mir-526a-2
- hsa-mir-103a-1
- hsa-mir-320c-1
- hsa-mir-16-1
- hsa-mir-514a-2
- hsa-mir-194-2
- hsa-mir-376a-1
- hsa-mir-526a-1
- hsa-mir-128-1
- hsa-mir-1-1
- hsa-mir-550a-1
- hsa-mir-500a
- hsa-mir-512-1
- hsa-mir-320a
- hsa-let-7c
- hsa-mir-1302-5
- hsa-mir-515-1
- hsa-mir-320d-1
- hsa-mir-1-2
- hsa-mir-378d-2
- hsa-mir-1302-6
- hsa-mir-941-3
- hsa-mir-514a-3
- hsa-mir-199a-1
- hsa-mir-513a-1
- hsa-mir-24-1
- hsa-mir-7-3
- hsa-let-7a-1
- hsa-mir-135a-2
- hsa-mir-328
- hsa-mir-9-2
- hsa-let-7e
- hsa-mir-548d-2
- hsa-mir-3179-1
- hsa-mir-550b-2
- hsa-mir-138-2
- hsa-let-7a-2
- hsa-mir-125b-1
- hsa-mir-941-1
- hsa-mir-29b-1
- hsa-mir-124-1
- hsa-mir-941-4
- hsa-mir-153-1
- hsa-mir-199a-2
- hsa-mir-135a-1
- hsa-mir-29b-2
- hsa-mir-1285-2
- hsa-mir-7-2
- hsa-mir-181a-1
- hsa-mir-26a-1
- hsa-mir-92a-2
- hsa-mir-124-2
- hsa-mir-125b-2
- hsa-mir-550a-3
- hsa-mir-449b
- hsa-mir-320d-2
- hsa-mir-92a-1
- hsa-mir-218-1
- hsa-mir-16-2
- hsa-let-7f-2
- hsa-mir-518a-1
- hsa-mir-3130-2
- hsa-mir-1302-1
- hsa-mir-516a-1
- hsa-mir-128-2
- hsa-mir-3179-2
- hsa-mir-329-1
- hsa-mir-218-2
- hsa-mir-378d-1
- hsa-mir-1233-2
- hsa-mir-129-2
- hsa-mir-153-2
- hsa-mir-518a-2
- hsa-mir-512-2
- hsa-mir-376a-2
- hsa-mir-181b-1
- hsa-mir-181a-2
- hsa-mir-3179-3
- hsa-mir-196a-2
- hsa-mir-521-1
- hsa-let-7f-1
- hsa-mir-129-1
- hsa-mir-1233-1
- hsa-mir-181b-2
- hsa-mir-1302-4
- hsa-mir-9-1
- hsa-mir-194-1
- hsa-mir-329-2
- hsa-mir-1302-3
- hsa-mir-548a-3
- hsa-mir-105-1
- hsa-mir-196a-1
- hsa-mir-3130-1
- hsa-let-7a-3
- hsa-mir-548a-1
- hsa-mir-519a-2
- hsa-mir-9-3
- hsa-mir-320b-1
- hsa-mir-550b-1
- hsa-mir-320b-2
- hsa-mir-516a-2
- hsa-mir-514a-1
- hsa-mir-1302-2
- hsa-mir-516b-1
- hsa-mir-509-2
- hsa-mir-101-1
- hsa-mir-550a-2
- hsa-mir-1302-8
- hsa-mir-24-2
- hsa-mir-509-1
- hsa-mir-133a-2
- hsa-mir-103b-1
- hsa-mir-513a-2
- hsa-mir-138-1
- hsa-mir-519a-1
- hsa-mir-521-2
- hsa-mir-103a-2
- hsa-mir-548a-2
- hsa-mir-105-2
- hsa-mir-133a-1
- hsa-mir-515-2
- hsa-mir-450a-2
- hsa-mir-30c-2
- hsa-mir-320c-2
- hsa-mir-19b-1
- hsa-mir-509-3
- hsa-mir-124-3
- hsa-mir-1302-7
- hsa-mir-30c-1
- hsa-mir-516b-2
- hsa-mir-101-2
- hsa-mir-26a-2
- hsa-let-7b
- hsa-mir-1285-1
- hsa-mir-19b-2
- hsa-mir-103b-2
